Organism: Mus musculus
Source: Mouse Genome Informatics, Mammalian Phenotype annotations of single-gene genotypes

Genes whose perturbation gives this phenotype (9):
- Adcy9 (adenylate cyclase 9): Adcy9<tm1b(EUCOMM)Wtsi>/Adcy9<tm1b(EUCOMM)Wtsi>
- Camsap3 (calmodulin regulated spectrin-associated protein family, member 3): Camsap3<tm1a(EUCOMM)Wtsi>/Camsap3<tm1a(EUCOMM)Wtsi>
- Col4a2 (collagen, type IV, alpha 2): Col4a2<em1(IMPC)Wtsi>/Col4a2<em1(IMPC)Wtsi>
- Crim1 (cysteine rich transmembrane BMP regulator 1): Crim1<em1(IMPC)Wtsi>/Crim1<em1(IMPC)Wtsi>
- Cyp11a1 (cytochrome P450, family 11, subfamily a, polypeptide 1): Cyp11a1<tm1b(EUCOMM)Hmgu>/Cyp11a1<tm1b(EUCOMM)Hmgu>
- Ehbp1l1 (EH domain binding protein 1-like 1): Ehbp1l1<tm1a(EUCOMM)Wtsi>/Ehbp1l1<tm1a(EUCOMM)Wtsi>
- Npat (nuclear protein in the AT region): Npat<tm1b(EUCOMM)Wtsi>/Npat<tm1b(EUCOMM)Wtsi>
- Rala (Ras like proto-oncogene A): Rala<tm1a(EUCOMM)Wtsi>/Rala<tm1a(EUCOMM)Wtsi>
- Slc5a7 (solute carrier family 5 (choline transporter), member 7): Slc5a7<tm1a(KOMP)Wtsi>/Slc5a7<tm1a(KOMP)Wtsi>

Phenotype: retrolental blood
presence of blood behind the lens
Identifier: MP:0014087
Synonyms: retrolental haemorrhage; retrolental hemorrhage
Parent terms: is a abnormal posterior eye segment morphology
